Organism: Mus musculus
Source: Alliance of Genome Resources curated wild-type expression
Aspect: anatomical structure

Genes expressed here (7):
- Ccl21a (C-C motif chemokine ligand 21 (serine)): (TS20, immunohistochemistry) PMID:27060907
- Eya2 (EYA transcriptional coactivator and phosphatase 2): (TS20, knock-in reporter) PMID:33715274
- Gcm2 (glial cells missing homolog 2): (TS20, RNA in situ) PMID:20043899; (TS20, RNA in situ) PMID:18489001
- Pax1 (paired box 1): (TS20, RNA in situ) PMID:18489001
- Pth: (TS20, RNA in situ) PMID:11562466
- Sema3d (sema domain, immunoglobulin domain (Ig), short basic domain, secreted, (semaphorin) 3D): (TS20, RNA in situ) PMID:18489001
- Sema3f (sema domain, immunoglobulin domain (Ig), short basic domain, secreted, (semaphorin) 3F): (TS20, RNA in situ) PMID:18489001

Structure: parathyroid primordium
Identifier: EMAPA:38126
Parent terms: is a foregut gland primordium
